# 3-dehydrosphinganine reductase activity

Organism: Caenorhabditis elegans
Source: Gene Ontology annotations
Aspect: molecular function
Evidence codes: IBA biological aspect of ancestor; IEA electronic annotation

Catalysis of the reaction: NADP+ + sphinganine = 3-dehydrosphinganine + H+ + NADPH.

Genes annotated directly (1):
- Y37E11AM.3 (3-dehydrosphinganine reductase;3-ketodihydrosphingosine reductase): enables, IEA; IBA

Identifier: GO:0047560
Parent terms: is a oxidoreductase activity, acting on the CH-OH group of donors, NAD or NADP as acceptor
